Organism: Homo sapiens
Source: Rat Genome Database disease ontology annotations
Evidence codes: IAGP association of genotype and phenotype

Genes annotated directly (1):
- RNF113A (ring finger protein 113A): IAGP from ClinVar; IAGP from OMIM; IAGP from ClinVar PMID:25741868; 2 more

Disease: nonphotosensitive trichothiodystrophy 5
A nonphotosensitive trichothiodystrophy characterized by sparse and brittle hair, facial dysmorphism, global developmental delays, growth deficiency, hypogonadism, and structural brain abnormalities that has material basis in hemizygous mutation in the RNF113A gene on chromosome Xq24.
Identifier: DOID:0111868
Synonyms: RNF113A-RELATED CONDITION; TTD5
Parent terms: is a X-linked dominant disease; is a nonphotosensitive trichothiodystrophy
